Organism: Rattus norvegicus
Source: Rat Genome Database disease ontology annotations
Evidence codes: ISO sequence orthology

Genes annotated directly (1):
- Mgme1 (mitochondrial genome maintenance exonuclease 1): ISO from CTD PMID:23313956

Further genes annotated to more specific terms (35):
Ghrl, Zfp36, Slc25a4, Azgp1, Lta, Ddx42, Map3k7, Tnfrsf1a, Igf1, Atp2a1, Lpin1, Mefv, Il1b, Mc4r, Myd88, Cd27, Atp2a2, Mstn, Pthlh, Tnf, Il6, Il1rn, Nalcn, Cdh6, Cebpb,
Jak2, Parl, Tgfb1, Coq7, Bard1, Ppara, Ptgs2, Gdf15, Tymp, Tfam

Disease: Emaciation
Clinical manifestation of excessive LEANNESS usually caused by disease or a lack of nutrition (MALNUTRITION).
Identifier: DOID:9000498
Synonyms: Emaciations
Parent terms: is a Weight Loss
Child terms with annotated genes: Cachexia (35)
